Set: GOMF_SYNDECAN_BINDING
Species: Homo sapiens
Database: MSigDB 2026.2.Hs, GO molecular function
Description: syndecan binding
Exact source: GO:0045545

Members (6):
CHRD, GPNMB, HPSE, SDCBP, SEMA5A, TNC
